Organism: Danio rerio
Source: FishEnrichr library Phenotype GeneRIF Predicted zscore
Set type: genes predicted for the term from their co-expression with genes already linked to it

Genes (78):
ackr3b, ajuba, akap12b, akt2, alcamb, amotl2a, arf1, boc, chrd, cldne, cnn2, crabp2b, csad, ctnna1, cyp26b1, cyp2aa9, dlc, dusp6, dvl2, efnb2b, elavl1a, ephb4b, etv4, fabp7a, fbl,
fgfr1a, foxa3, frem1b, ftr82, fzd7a, fzd7b, gata6, gfpt1, gja1b, gli2b, gna13b, gpc4, grhl1, grhl3, gspt1l, heatr1, id1, igf2bp1, ism1, jun, klf17, krt8, lama1, lamb1a, lfng,
mttp, nog2, notch3, nrarpa, nucleolin, panx1a, pard6gb, rab11a, rad21a, rbmx, ror2, sae1, sec24d, sfrp1a, slc1a2b, slc4a4a, smarca4a, smo, snai1a, sox2, tcf3a, tfap2a, vangl2, wls, wnt5b,
yap1, ybx1, znf503

Set: sphingolipid metabolic process
